Set: Mitotic G2-G2/M phases
Species: Homo sapiens
Database: Harmonizome dataset Reactome Pathways 2024
Link: https://reactome.org/PathwayBrowser/#/R-HSA-453274
Set type: pathway
Association: protein-pathway associations from curated pathways
Measurement: association by literature curation

Genes (186):
PSMB7, MZT1, TUBA1B, RBX1, CEP72, PLK1, PSMD8, TUBGCP5, TUBB4A, DYNC1H1, CCNA2, HAUS1, PSMA2, TUBGCP6, TUBAL3, TUBA1A, PSMD11, PSMB6, CDK5RAP2, MNAT1, YWHAE, FBXW11, OFD1, PSMD7, PSMC4,
CEP131, CENPF, MAPRE1, PSMB5, CCNB1, BTRC, PCNT, HSP90AB1, CEP192, HMMR, NME7, PSMC2, ALMS1, PSMB2, TPX2, E2F1, UBA52, TUBB8B, TUBB8, CKAP5, PSMD3, PSMD12, PSMC6, SEM1, CEP41,
HSP90AA1, LIN37, CEP70, MZT2B, UBB, CCNB2, YWHAG, TUBA4A, CNTRL, HAUS2, E2F3, CCNA1, TUBGCP3, CDC25C, AJUBA, CDK2, HAUS8, NEK2, PSMA4, LIN52, CEP250, PSMD14, PCM1, CDC25B, FOXM1,
DCTN1, PSMC3, CEP290, FBXL18, TUBB2A, TUBB2B, CDK7, PHLDA1, PSMA7, TUBA1C, TUBB1, CEP63, DCTN3, AKAP9, SKP1, UBC, TUBA3C, PSMB4, PAFAH1B1, CEP135, CEP76, PPP2R1B, CPAP, DCTN2, EP300,
CETN2, HAUS7, HAUS5, SSNA1, TUBGCP2, TUBG1, CDK1, ODF2, OPTN, ADRM1, SDCCAG8, CEP57, PRKAR2B, TP53, CCNH, CUL1, RAB8A, MZT2A, CSNK1D, PSMC1, MYBL2, CLASP1, PSMD6, HAUS4, PPP2R3B,
PPP2R2A, HAUS3, BORA, PPP2CA, TUBB6, LIN9, NINL, CEP78, PPP2CB, TUBG2, CCP110, PSMD2, AURKA, CEP164, PPP1R12B, PKMYT1, TUBA8, TUBA4B, PSMA6, PSMB1, CDC25A, SFI1, DYNLL1, TUBB, HAUS6,
XPO1, PSMA3, RBBP4, FKBPL, RPS27A, PSMD1, CSNK1E, CEP43, CDK11B, CDKN1A, PSMA1, FBXL7, CEP152, GTSE1, DYNC1I2, TUBB4B, PSMA5, LCMT1, WEE1, PLK4, PPP1R12A, PPP2R1A, PSMB3, NEDD1, CDK11A,
PPME1, TUBB3, PPP1CB, ACTR1A, PSMD13, TUBA3E, PSMC5, LIN54, TUBGCP4, PRKACA, NDE1
